# membrane repolarization during AV node cell action potential

Organism: Danio rerio
Source: ZFIN single-gene phenotypes, by affected structure or process
Aspect: biological process

The process in which ions are transported across a membrane such that the AV node cardiac muscle cell membrane potential changes in the direction from the positive membrane potential at the peak of the action potential towards the negative resting potential.

Genes whose perturbation gives this phenotype (1):
- kcnh6a (potassium voltage-gated channel subfamily H member 6a): (process quality) nkhspGFF3AEt + MO1-kcnh6a ZDB-PUB-180727-7

Identifier: GO:0086049
Synonyms: membrane repolarization involved in regulation of atrioventricular node cardiac muscle cell action potential; membrane repolarization involved in regulation of AV node cardiac muscle cell action potential
Parent terms: is a membrane repolarization during cardiac muscle cell action potential; part of AV node cell action potential
